RP11-157P1.5
Homo sapiens, miEAA, NPInter mature

microRNAs (2):
hsa-miR-149-3p, hsa-miR-106a-3p
